Transcription factor: HSFX2 (heat shock transcription factor family, X-linked 2)
Species: Homo sapiens
Database: ChEA3 tissue library, osteoblast
Content: genes co-expressed with the factor in samples of this tissue

Co-expressed genes (300):
PEBP4 TGM5 RPL7AP28 SAXO2 ENO4 TEX21P ZDHHC1 ABC14-864958H18.2 TIMP2 PEA15 RP11-546B8.3 TLK1 NMD3P1 TNXB IGFN1 AC006509.4 CYCSP34 TNXA HLF FGF9 CACNG2 RP11-822E23.4 BAK1P2 RP11-109P14.2 MEGF9
COL8A2 AC021016.7 SLC36A1 C22orf23 CTA-292E10.7 THEM5 KIAA1217 BAMBI VN1R38P LATS2 AL445183.1 AHCYL2 GALNT17 AC006539.3 RP11-172C16.4 CAMK1D CTSD HIVEP1 KCNIP1 SLC23A2 SLC1A7 DDX43 FEZ1 ADSS2 PTPN21
PREPL CTD-2353N24.1 PODN VIM2P CHD5 INSYN1 AC016142.1 AC104981.1 AL133335.1 CYB561D1 MSX1 ANKRD34C HNRNPDLP2 PALMD RCAN2 VSTM2L CLEC12A JAKMIP3 WNT3 TUBAP4 ZNF33BP1 CASTOR1 PLBD2 TUBBP6 MBP
HNRNPH1P1 KIF28P SPPL3 CICP10 TRIM45 CDH13 ZMIZ1 PSD2 AC068134.10 CACNB4 GYPA RP13-228J13.6 ST6GALNAC2 CLN8 CYYR1 MTCO1P12 RP11-140L24.3 ST6GAL1 C1QL2 MYO6 KRT16P6 ABHD15 ATP13A4 POLR2MP1 CD24P4
RPL31P63 RCBTB2 ALDH3A2 ABHD4 HDAC4 EEF1B2P8 RP11-132A1.6 ARVCF KLHL4 RP11-50B3.1 TMEM50A DAG1 OR7E117P AC063976.1 KCNJ3 RP11-404G16.2 MTND1P3 CROT APP RASSF2 SLC5A9 HMGB3P20 PABPC1P7 KCNK4 RP11-429P7.1
ALDH4A1 TMEM47 RP4-816N1.8 AHCYP2 FXYD1 DACT2 PTGES3P1 RP11-357G3.2 OR51B5 RP11-329N22.2 GRIFIN SPINT2 CPAMD8 TLR1 FAT2 ZFP3 SETP9 TENT5C ARID3C FAM13B FGF17 MAN2A2 TFAMP1 BTRC KIAA0232
AC006960.5 CCPG1 DAPK1 GLIS2 RAB5B NKAPL GPRC5C SLC9A5 MON1B DOCK3 HEMK2 ZNF582 PALM2AKAP2 WLS CPE NCDN INHBC MTND6P4 TAGAP CTC-471F3.5 PNMA1 SLFN14 RPS15AP40 CPA1 CDH1
FAM25G C21orf140 LCE3A LRP2 CIAO2AP2 RP11-485M7.1 EXOC6B GPR35 ZIC2 RP11-432N13.2 ZIC4 CPT1A PIP4K2B NFE2L1 TMEM174 LRRC56 CYP26B1 SLC25A5P7 HS6ST2 BPGM AC007283.4 SIPA1L1 PDGFRB NME9 RTN4
CCR3 HGSNAT IDS IPO13 RP11-409C19.2 HKDC1 TSPAN3 WFDC13 IQSEC1 CBX3P7 MYH1 RP11-416H1.1 ZBTB49 ZNF317P1 CACNG1 AGL PRNP RP5-1047A19.6 TIPE2 AC005488.11 TEAD1 SP140L DHRS7 ZNF578 KRT87P
ELAPOR2 MR1 RP11-529F4.1 SERPINI1 PSAP HMCN1 ARMCX4 ZNF229 DSTNP1 DLGAP4 CCDC160 LAPTM4A RP11-810O3.2 ZNF503 WASL UBE2H COMT OSGIN2 RP11-141C7.2 IGFBP5 OLFML2A TTC9 KRTAP5-2 RP11-1275J23.3 SLIT3
LIG4 SLC17A8 UST RAPH1 CCT7P1 RTN3 AMIGO1 RP11-356O22.4 EXD2 CPO EGR4 AC006262.11 RSL24D1P6 RPS23P10 ASPN RP11-651P23.2 ETFDH GOLGA8O CACNA1C AL513122.2 IQCE MYO5B MTCYBP4 CPQ WSCD2
NANOGP4 GPC3 RP11-96C23.11 TSSK5P MLXIPL RP1-32I10.11 CTB-47B11.1 RPL18AP15 SYPL1 ITGA7 ERBB4 ULK1 LAMA5 AUTS2 KIAA0930 RP11-169L17.5 PDCL3P4 ATP1B1 RP11-110I1.5 ZMAT3 TM4SF19-DYNLT2B RP11-535N6.2 LDHAP1 HMGN1P34 RP11-290L1.7
